GO term: dimeric IgA immunoglobulin complex
Species: Gallus gallus
Database: Gene Ontology annotations
Description: A protein complex composed of two monomeric IgA immunoglobulin complexes linked through both direct disulfide bonds and through a disulfide binded monomer of J chain acting as a bridge. Each IgA monomer consists of two identical immunoglobulin heavy chains of an IgA isotype and two identical immunoglobulin light chains, held together by disulfide bonds. Dimeric IgA is sometimes complexed additionally with secretory component, and present in the extracellular space, in mucosal areas or other tissues, or circulating in the blood or lymph.
Identifier: GO:0071750
Synonyms: dimeric IgA antibody
Parent terms: is a polymeric IgA immunoglobulin complex
Child terms with annotated genes: secretory dimeric IgA immunoglobulin complex (1)
Aspect: cellular component
Evidence codes: IEA electronic annotation; IMP mutant phenotype

Genes annotated directly (1):
- JCHAIN (joining chain of multimeric IgA and IgM): part of, IMP PMID:17237408; IEA
